Gene set: hsa-miR-628-5p
Species: Homo sapiens
Database: Harmonizome dataset TargetScan Predicted Nonconserved microRNA Targets
Link: http://www.targetscan.org/cgi-bin/targetscan/vert_70/targetscan.cgi?mirg=hsa-miR-628-5p
Set type: microRNA
Association: target gene-microRNA associations predicted using nonconserved miRNA seed sequences
Measurement: association by computational motif search

Genes (385):
STK24, PSTPIP2, EFR3A, TXNDC16, STX7, ZSCAN22, BRMS1L, PVRIG, PIGH, CISD1, RNF14, CCDC146, DDO, CHAMP1, DDX59, LEPROT, L2HGDH, RAG1, FUT8, AP4E1, PTN, CD80, BNIP3L, GEMIN2, SMYD1,
ASCC3, GRIP1, GOLT1B, LARS2, NSUN7, IGFBP3, KCNK2, BIRC6, ZNF793, ZNF791, RSPH3, MFAP3, SLC26A4, XIRP1, SLC11A2, SLAMF7, WDR64, CRACR2A, SCN1A, HYDIN, BCL6, CXCL14, ATG4A, RASSF8, PRMT2,
SLC44A5, IPO5, MLANA, ST6GAL1, SOCS6, COG6, CCR1, AHR, TGM4, NFE2L3, NAT2, LOXL3, RNF41, RABGEF1, HNMT, A1CF, SKA1, NHEJ1, RNF169, PDLIM1, KREMEN2, TYROBP, TCF21, SELENOS, PRR23B,
SMLR1, BBS4, BBS1, KIAA0319, UBXN2B, SLC46A3, AGTRAP, KAZN, PPFIBP1, ZPLD1, PLD5, ZMAT4, MAGEB3, RDH12, SPRED1, NT5E, ERI1, KMT5A, PRKCE, MCU, SMARCAD1, THRB, EMILIN3, ANP32E, EPOR,
ERMAP, HTATIP2, EPHA3, GPR88, PLCE1, GAR1, FAAP20, TRIM32, KYAT3, ARF6, CCNY, RPS23, TP53INP1, OSMR, ZNF69, ATXN3, FLRT3, NME4, AARS1, GAN, LNX2, SYDE1, AIMP1, CCDC144NL, MNS1,
UCK1, LSM8, QPRT, RBM17, CXCL9, MTCH2, HSF2BP, VCAN, GALNT3, SHC4, KIF11, ZCCHC24, RSRC1, DLAT, MED21, ARHGEF17, TMEM97, PLEKHN1, EFCAB11, SLC26A9, HPRT1, COX15, INSIG1, BRCA2, BEX3,
MYOC, DPYD, RFX4, KIR2DL1, SPCS3, CCDC169, KIR2DL2, ZNF441, SLC40A1, OGA, YWHAH-AS1, RASGEF1B, MAN1A1, RLF, PTGDR, NAP1L4, TBC1D30, TOPBP1, GRIA4, BLM, CPXCR1, UQCR10, QRSL1, SLC23A1, C1orf141,
KCNC4, DEPDC5, CHST15, BEX2, DACT2, PTPN14, ODAPH, FGFR2, SLC4A8, CAST, ARL8B, IRX2, KICS2, ZKSCAN3, ANK3, GINS1, PFKFB4, NUMBL, ATF3, EXOSC3, MAPK9, ANGPTL3, KIR2DS5, FMO2, TMEM9B,
RD3, FAT1, KIR2DL3, SLC5A10, MUC21, DOCK8, LRIG2, MGAM, PPHLN1, PM20D1, KCNS1, FKBP5, NINL, SNRNP25, HHIP, ERVV-1, TMEM259, ARIH2, GDF2, PTP4A1, USP33, HAUS3, SEH1L, RBM24, EIF5A2,
PRKAR2A, RGL1, ZSCAN31, FMO5, CACNA2D4, ELOC, NDUFAF4, ZNF568, TMED10, MAGI2, SNX13, ZNF705D, SMC2, SSR1, B3GLCT, H2AC4, NMNAT1, PIN4, LMLN, RGS9BP, KRT32, LSM12, MASP1, SH3D19, PSMB9,
SLU7, NKAIN2, CXorf38, TAF9B, CANT1, XRCC4, SLC26A2, CRYBA4, TRAF4, YAF2, ZNF318, CYP2W1, EDN1, NXT2, DIS3, ZNF557, KIR3DL1, TAF7, ABT1, FAM168B, CDC14B, DUOX2, PAQR3, FLT4, RFPL4B,
PLSCR4, ATP6V1B2, NKX3-1, NRBP2, WDR20, ZNF540, IL6, ANKRD66, TLK1, PGCKA1, MS4A15, TRAPPC13, LVRN, LMOD3, C8orf44-SGK3, SGK3, AREL1, OTULINL, KIR2DL5A, CD300C, MIMS1, ZNF440, SERPINB7, ABRA, MARF1,
TPX2, XKRY, GYPA, CHURC1, CALM2, HKDC1, HADHA, RCCD1, ZNF667, TMEM178A, ZNF148, H3-5, ZNF783, BMS1, PA2G4, P2RY13, ZSCAN26, USP50, UBE2W, CYP11B2, PRRC2C, HTRA1, GOLGA2, CCSAP, BRD9,
XKRYP7, TPD52L1, BICD2, USF3, EXTL3, KIR2DL5B, SIRT5, PACRGL, BAG5, CTNNA3, ZSCAN32, MAGEA2B, TIGIT, USP48, TXNL4B, KLHL9, GPX1, EZR, UBAC2, VWA3B, PLEKHA5, RNF8, MRAP2, RANBP3L, RASSF2,
MAGEA6, SLC2A13, CDH10, ELAC1, ZMAT3, RPP30, MAGEA3, SP2, MAGEA2, SLC20A2, SUFU, STAU2, MED13, UBQLN4, SMIM15, TSPYL1, NIN, ZNF70, CCT6A, SOD3, CNTN4, PPM1H, PHAX, CHPT1, ANKS1B,
GARIN1B, ARLN, SIM2, ERVV-2, SFMBT1, C1orf21, PPP2R3A, B3GALT1, ADD1, CMSS1
